# embryonic inner optic lobe primordium

Organism: Drosophila melanogaster
Source: Alliance of Genome Resources curated wild-type expression

Primordium of the late extended germ band and closure embryo that gives rise to the larval inner optic anlage. It develops from the anterior lip of the visual primordium.

Genes expressed here (7):
- twz (tiwaz): (embryonic stage 12, RNA in situ); (embryonic stage 11, RNA in situ)
- shg (shotgun): (embryonic stage 12, RNA in situ); (embryonic stage 11, RNA in situ)
- Blimp-1 (Blimp-1): (embryonic stage 12, RNA in situ); (embryonic stage 11, RNA in situ)
- link (link): (embryonic stage 12, RNA in situ); (embryonic stage 13, RNA in situ); 4 more
- skl (sickle): (embryonic stage 13, RNA in situ); (embryonic stage 15, RNA in situ); 2 more
- Wnt4 (Wnt oncogene analog 4): (embryonic stage 11, RNA in situ); (embryonic stage 14, RNA in situ); 4 more
- Doc1 (Dorsocross1): (embryonic stage 12, RNA in situ); (embryonic stage 11, RNA in situ)

Identifier: FBbt:00000461
Synonyms: P1 IOA
Parent terms: is a developing embryonic structure; is a primordium; is a anterior ectoderm derivative; part of embryonic optic lobe primordium
